# regulation of hippocampal neuron apoptotic process (GO:0110089)

Organism: Mus musculus
Source: miEAA, GO Annotations indirect mature

microRNAs (1):
- mmu-miR-34a-5p
